Organism: Homo sapiens
Source: SFARI Gene (part 2 of 2)

Genes, continued:
- RPL10: rare single gene mutation, syndromic; 14 reports
- DDC: rare single gene mutation, genetic association; 8 reports
- PAK2: rare single gene mutation, syndromic; 7 reports
- ADK: rare single gene mutation; 2 reports
- OTUD7A: rare single gene mutation, functional; 11 reports
- KCND2: rare single gene mutation, genetic association; 11 reports
- COL28A1: rare single gene mutation; 5 reports
- CACNA1F: rare single gene mutation, genetic association; 12 reports
- SYAP1: rare single gene mutation; 2 reports
- PCDHA13: rare single gene mutation, genetic association; 5 reports
- LMX1B: rare single gene mutation, genetic association; 4 reports
- TRAPPC9 (trafficking protein particle complex subunit 9): rare single gene mutation, syndromic, functional; 28 reports
- RAPGEF4: rare single gene mutation; 18 reports
- MACROD2 (mono-ADP ribosylhydrolase 2): rare single gene mutation, genetic association; 25 reports
- MAP1B: rare single gene mutation, syndromic, functional; 15 reports
- DOT1L (DOT1 like histone lysine methyltransferase): rare single gene mutation, syndromic; 6 reports
- PLAUR: rare single gene mutation, genetic association; 3 reports
- DST: rare single gene mutation; 12 reports
- POMT1: rare single gene mutation; 5 reports
- SAE1: rare single gene mutation; 4 reports
- LRP1: rare single gene mutation; 12 reports
- SLC38A10: rare single gene mutation; 3 reports
- PHF7: rare single gene mutation; 4 reports
- GPC6: rare single gene mutation, genetic association; 8 reports
- KCTD13: rare single gene mutation, functional; 9 reports
- ZNF559: rare single gene mutation; 10 reports
- ELOVL2: rare single gene mutation, genetic association; 2 reports
- ACTN4: rare single gene mutation; 7 reports
- AHNAK: rare single gene mutation; 8 reports
- DNAH10: rare single gene mutation; 12 reports
- OR2M4: genetic association; 1 reports
- FRK: rare single gene mutation, genetic association; 3 reports
- EGR3: rare single gene mutation; 3 reports
- FEZF2: rare single gene mutation, genetic association, functional; 12 reports
- FGA: rare single gene mutation, genetic association; 6 reports
- SMAD4: rare single gene mutation, syndromic, functional; 15 reports
- UBR3: rare single gene mutation; 6 reports
- ARHGAP11B: rare single gene mutation; 4 reports
- TDO2: genetic association; 4 reports
- PNPLA7: rare single gene mutation; 7 reports
- PLXNB1: rare single gene mutation; 5 reports
- NFE2L3: rare single gene mutation; 6 reports
- EFR3A: rare single gene mutation; 10 reports
- EN2: rare single gene mutation, genetic association, functional; 27 reports
- ACE: rare single gene mutation, genetic association; 6 reports
- RBM27: rare single gene mutation; 5 reports
- AMT: rare single gene mutation; 3 reports
- WWOX: rare single gene mutation, syndromic; 18 reports
- HNRNPF: rare single gene mutation; 4 reports
- EPHB2: rare single gene mutation, functional; 10 reports
- ATP6V0A2 (ATPase H+ transporting V0 subunit a2): rare single gene mutation; 5 reports
- NDUFA5: rare single gene mutation, genetic association; 4 reports
- CHMP1A: rare single gene mutation, syndromic; 6 reports
- KDM6A: rare single gene mutation, syndromic; 17 reports
- CD38: rare single gene mutation, genetic association, functional; 10 reports
- ASAP2: rare single gene mutation; 6 reports
- ANXA1: rare single gene mutation; 2 reports
- PCDHAC1 (protocadherin alpha subfamily C, 1): rare single gene mutation, genetic association; 5 reports
- RAB2A: rare single gene mutation; 8 reports
- BBS4: rare single gene mutation, syndromic; 7 reports
- SETD1B: rare single gene mutation, syndromic, functional; 28 reports
- ARNT2: rare single gene mutation, syndromic, genetic association, functional; 16 reports
- GPD2: rare single gene mutation, genetic association; 5 reports
- CDC42BPB: rare single gene mutation, syndromic; 13 reports
- SLC6A3: rare single gene mutation, syndromic, genetic association, functional; 18 reports
- MRTFB: rare single gene mutation, syndromic, genetic association; 12 reports
- AGAP1: rare single gene mutation; 10 reports
- G3BP2 (G3BP stress granule assembly factor 2): rare single gene mutation; 7 reports
- TAF6: rare single gene mutation, syndromic; 9 reports
- QRICH1: rare single gene mutation, syndromic; 15 reports
- ZNF711: rare single gene mutation; 5 reports
- LRRC4: rare single gene mutation, functional; 5 reports
- WNT1: rare single gene mutation, syndromic, genetic association; 6 reports
- NR1D1: rare single gene mutation; 4 reports
- CACNA1D: rare single gene mutation, syndromic, genetic association, functional; 37 reports
- RHOXF1: genetic association; 3 reports
- ZMYM2: rare single gene mutation, syndromic; 11 reports
- SNTG2: rare single gene mutation; 7 reports
- ATP1A3 (ATPase Na+/K+ transporting subunit alpha 3): rare single gene mutation, syndromic, functional; 28 reports
- JARID2: rare single gene mutation, syndromic, genetic association; 19 reports
- PARD3B: rare single gene mutation, genetic association; 11 reports
- NFIA: rare single gene mutation, syndromic; 20 reports
- SASH1: rare single gene mutation; 4 reports
- ABCA7: rare single gene mutation; 7 reports
- AGO4: rare single gene mutation; 5 reports
- TBC1D31: rare single gene mutation; 7 reports
- NSD2: rare single gene mutation, syndromic, functional; 16 reports
- GLRA2: rare single gene mutation, functional; 18 reports
- DLGAP2: rare single gene mutation, functional; 21 reports
- PTPRC: rare single gene mutation, genetic association; 11 reports
- MAOB: rare single gene mutation, syndromic, genetic association, functional; 7 reports
- IQGAP3: rare single gene mutation; 8 reports
- IL1R2 (interleukin 1 receptor type 2): rare single gene mutation; 8 reports
- RPS10P2-AS1: genetic association, functional; 4 reports
- CTNND1: rare single gene mutation, syndromic; 3 reports
- CPT2: rare single gene mutation; 5 reports
- GABRA4: rare single gene mutation, genetic association, functional; 10 reports
- CNR1: rare single gene mutation, genetic association; 9 reports
- FRG1: rare single gene mutation; 3 reports
- NCOR1: rare single gene mutation, functional; 13 reports
- OR1C1: rare single gene mutation; 4 reports
- UBN2: rare single gene mutation; 5 reports
- SLC27A4: rare single gene mutation, syndromic; 3 reports
- NINL: rare single gene mutation; 10 reports
- SRRM2: rare single gene mutation, syndromic; 15 reports
- PLXNA3: rare single gene mutation, syndromic; 12 reports
- SCN4A: rare single gene mutation; 9 reports
- CNTNAP2: rare single gene mutation, syndromic, genetic association, functional; 108 reports
- PRKN: rare single gene mutation, genetic association, functional; 20 reports
- TNRC6C: rare single gene mutation; 7 reports
- MAPK3: rare single gene mutation, functional; 6 reports
- SGSM3: rare single gene mutation, syndromic; 9 reports
- ZNF548: rare single gene mutation; 4 reports
- PREX1: rare single gene mutation, genetic association; 8 reports
- DRD2: rare single gene mutation, genetic association; 7 reports
- OR2T10: rare single gene mutation; 4 reports
- AGO2: rare single gene mutation, syndromic; 4 reports
- ATP1A1: rare single gene mutation, syndromic; 11 reports
- XPO1 (exportin 1): rare single gene mutation, syndromic, genetic association; 12 reports
- DLX6: rare single gene mutation; 10 reports
- CACNA1H: rare single gene mutation, functional; 38 reports
- ATP2B2: rare single gene mutation, genetic association; 18 reports
- EMSY: rare single gene mutation, functional; 5 reports
- MED12L: rare single gene mutation, syndromic; 8 reports
- UIMC1: rare single gene mutation; 6 reports
- CD276: rare single gene mutation; 4 reports
- VSIG4: rare single gene mutation; 4 reports
- SMURF1: rare single gene mutation; 4 reports
- ZNF713: rare single gene mutation; 3 reports
- CAMK4: rare single gene mutation, genetic association; 6 reports
- RIT2: genetic association; 3 reports
- KAT6A: rare single gene mutation, syndromic, functional; 37 reports
- GRIK5: rare single gene mutation; 11 reports
- TSLIG3C: rare single gene mutation; 4 reports
- ECPAS: rare single gene mutation, functional; 5 reports
- SPEN: rare single gene mutation, syndromic; 20 reports
- PRICKLE2: rare single gene mutation, functional; 9 reports
- DISC1: rare single gene mutation, syndromic, genetic association, functional; 39 reports
- CDH9: rare single gene mutation, genetic association; 7 reports
- NAV3: rare single gene mutation; 6 reports
- ERMN: rare single gene mutation; 1 reports
- DCC: rare single gene mutation, genetic association; 6 reports
- PER2: rare single gene mutation; 9 reports
- OR52M1: rare single gene mutation; 3 reports
- GPR37: rare single gene mutation; 3 reports
- BTAF1: rare single gene mutation; 10 reports
- MNT: genetic association; 1 reports
- MARK2: rare single gene mutation, functional; 9 reports
- PTPRT: rare single gene mutation, functional; 12 reports
- SNAP25: rare single gene mutation, genetic association; 15 reports
- SETDB2: rare single gene mutation, syndromic; 4 reports
- PCDHA11: rare single gene mutation, genetic association; 6 reports
- GRID1: rare single gene mutation, genetic association; 7 reports
- CNTNAP3 (contactin associated protein family member 3): rare single gene mutation, functional; 8 reports
- SDC2: rare single gene mutation, genetic association; 4 reports
- BST1: rare single gene mutation, genetic association, functional; 6 reports
- NSMCE3: rare single gene mutation, functional; 6 reports
- ZC3H4 (zinc finger CCCH-type containing 4): rare single gene mutation; 8 reports
- ERBIN: rare single gene mutation; 9 reports
- GBE1: rare single gene mutation; 5 reports
- TAOK2: rare single gene mutation, functional; 14 reports
- PYHIN1: rare single gene mutation; 4 reports
- CHRM3 (cholinergic receptor muscarinic 3): rare single gene mutation, genetic association; 7 reports
- PTCHD1-AS: rare single gene mutation, genetic association; 4 reports
- CNTN3: rare single gene mutation; 7 reports
- MCM6: rare single gene mutation, syndromic; 4 reports
- SH3RF3: rare single gene mutation, functional; 5 reports
- GSTM1: genetic association; 3 reports
- DIPK2A: rare single gene mutation; 3 reports
- MYO5A: rare single gene mutation, genetic association; 8 reports
- DUSP15: rare single gene mutation, genetic association; 7 reports
- AGBL4: rare single gene mutation; 5 reports
- PLCD4: rare single gene mutation; 5 reports
- UBE3C: rare single gene mutation, syndromic; 8 reports
- GALNT10 (polypeptide N-acetylgalactosaminyltransferase 10): rare single gene mutation, genetic association; 7 reports
- NEO1: rare single gene mutation; 4 reports
- MEMO1: rare single gene mutation, functional; 3 reports
- CMIP: rare single gene mutation, genetic association; 7 reports
- SRGAP3: rare single gene mutation; 6 reports
- ZFYVE26: rare single gene mutation; 7 reports
- ARID2: rare single gene mutation, syndromic; 22 reports
- SLC25A39: rare single gene mutation; 3 reports
- MYH4: rare single gene mutation; 7 reports
- CLCN4: rare single gene mutation, syndromic, functional; 18 reports
- CNOT1: rare single gene mutation, syndromic; 14 reports
- SPARCL1 (SPARC like 1): rare single gene mutation, functional; 5 reports
- HLA-DPB1: rare single gene mutation, genetic association; 2 reports
- DLGAP1: rare single gene mutation, functional; 13 reports
- POT1: rare single gene mutation; 3 reports
- PPP1R1B: rare single gene mutation, genetic association; 2 reports
- UPF2 (UPF2 regulator of nonsense mediated mRNA decay): rare single gene mutation, functional; 10 reports
- FBXO33: rare single gene mutation, genetic association; 6 reports
- ABCA10: rare single gene mutation; 4 reports
- ELAVL2: rare single gene mutation, genetic association, functional; 7 reports
- DIP2C: rare single gene mutation, functional; 9 reports
- YWHAE: rare single gene mutation; 5 reports
- ZNF774: rare single gene mutation; 4 reports
- GPR85: rare single gene mutation, genetic association; 6 reports
- THBS1: rare single gene mutation, genetic association, functional; 6 reports
- OFD1: rare single gene mutation, syndromic; 8 reports
- GALNT14: rare single gene mutation, genetic association; 7 reports
- SF3B3: rare single gene mutation, syndromic; 6 reports
- H2BC11: rare single gene mutation; 3 reports
- ADORA3: rare single gene mutation, functional; 4 reports
- ADCY5: rare single gene mutation; 13 reports
- DOCK1: rare single gene mutation; 4 reports
- ADSS2: rare single gene mutation; 3 reports
- LAMA1: rare single gene mutation, syndromic, genetic association; 17 reports
- VIL1: rare single gene mutation; 4 reports
- CUL7: rare single gene mutation; 10 reports
- PCDH15: rare single gene mutation, syndromic, genetic association, functional; 15 reports
- PAFAH1B2: rare single gene mutation; 4 reports
- MIR137: rare single gene mutation, syndromic, genetic association, functional; 10 reports
- CCNG1: rare single gene mutation; 2 reports
- CDH11: rare single gene mutation, syndromic, functional; 9 reports
- RGS7: rare single gene mutation; 6 reports
- IL1RAPL1: rare single gene mutation; 32 reports
- NPAS2: genetic association; 4 reports
- NAALADL2: rare single gene mutation, genetic association; 5 reports
- KANK1: rare single gene mutation; 15 reports
- STK39: genetic association; 5 reports
- SLC22A15: genetic association; 1 reports
- INTS6: rare single gene mutation; 7 reports
- LEMD3: rare single gene mutation; 4 reports
- BCAS1: rare single gene mutation; 6 reports
- MYO9B: rare single gene mutation, genetic association; 10 reports
- GTF2I (general transcription factor IIi): rare single gene mutation, syndromic, genetic association, functional; 13 reports
- SPRY2: rare single gene mutation, genetic association, functional; 4 reports
- ST8SIA2: rare single gene mutation, genetic association, functional; 12 reports
- FAM47A: rare single gene mutation; 2 reports
- CNTN4: rare single gene mutation, syndromic, genetic association, functional; 31 reports
- PCM1: rare single gene mutation; 6 reports
- PAPOLG: rare single gene mutation; 7 reports
- FHIT: rare single gene mutation, genetic association; 12 reports
- SLC4A10: rare single gene mutation, syndromic, genetic association; 10 reports
- RPS6KA2 (ribosomal protein S6 kinase A2): rare single gene mutation; 5 reports
- CUX1 (cut like homeobox 1): rare single gene mutation, functional; 16 reports
- ASTN2: rare single gene mutation, genetic association, functional; 26 reports
- PSD3: rare single gene mutation, genetic association; 8 reports
- UBE2H: genetic association; 2 reports
- LIN7B (lin-7 cell polarity scaffold B): rare single gene mutation; 4 reports
- ESRRB: rare single gene mutation, genetic association; 9 reports
- CARD11: rare single gene mutation; 2 reports
- SYN2: rare single gene mutation, genetic association, functional; 7 reports
- CADPS2: rare single gene mutation, functional; 13 reports
- GLIS1: rare single gene mutation, genetic association; 3 reports
- TAF1C (TATA-box binding protein associated factor, RNA polymerase I subunit C): rare single gene mutation, genetic association; 6 reports
- GRIA1: rare single gene mutation, syndromic; 15 reports
- TOP2B (DNA topoisomerase II beta): rare single gene mutation, functional; 8 reports
- CLTCL1: rare single gene mutation; 9 reports
- DAGLA (diacylglycerol lipase alpha): rare single gene mutation, functional; 7 reports
- BICDL1: genetic association; 2 reports
- CACNB2: rare single gene mutation, genetic association, functional; 13 reports
- PDE1C: rare single gene mutation, genetic association; 3 reports
- SIN3B: rare single gene mutation, syndromic, functional; 8 reports
- KDM4B (lysine demethylase 4B): rare single gene mutation, syndromic, functional; 6 reports
- C15orf62: rare single gene mutation; 3 reports
- DYDC1: rare single gene mutation; 2 reports
- SLC25A12: rare single gene mutation, syndromic, genetic association, functional; 26 reports
- FAN1: rare single gene mutation, genetic association, functional; 6 reports
- BTRC: rare single gene mutation; 4 reports
- IMMP2L: rare single gene mutation, genetic association, functional; 17 reports
- ASPM (assembly factor for spindle microtubules): rare single gene mutation, syndromic, functional; 16 reports
- KDM5A: rare single gene mutation, functional; 5 reports
- TUBGCP5: rare single gene mutation; 6 reports
- ADRB2: genetic association; 10 reports
- PHB1: genetic association; 1 reports
- CPEB4: rare single gene mutation, functional; 4 reports
- SLC7A7: rare single gene mutation, genetic association; 8 reports
- NUP133: rare single gene mutation; 6 reports
- RNF38: rare single gene mutation; 2 reports
- KATNAL1: rare single gene mutation, functional; 4 reports
- MYH9: rare single gene mutation; 9 reports
- DPP6: rare single gene mutation, genetic association, functional; 29 reports
- OPHN1: rare single gene mutation, syndromic; 23 reports
- CHD1: rare single gene mutation, syndromic; 15 reports
- CC2D1A (coiled-coil and C2 domain containing 1A): rare single gene mutation, functional; 22 reports
- PATJ: rare single gene mutation, genetic association; 8 reports
- TPO: rare single gene mutation, genetic association; 2 reports
- KIF5C: rare single gene mutation, syndromic, functional; 17 reports
- HLA-G (major histocompatibility complex, class I, G): genetic association; 4 reports
- SF3B1: rare single gene mutation, syndromic; 7 reports
- PRKD2: rare single gene mutation; 4 reports
- MAPT-AS1 (MAPT antisense RNA 1): genetic association; 1 reports
- IL1RAPL2: rare single gene mutation, genetic association; 3 reports
- PER1: rare single gene mutation, genetic association; 10 reports
- NCKAP5: rare single gene mutation; 4 reports
- KDM4C: rare single gene mutation; 4 reports
- NTRK1: rare single gene mutation, syndromic; 10 reports
- CACNA1B: rare single gene mutation, syndromic, genetic association; 15 reports
- SORCS3: rare single gene mutation, syndromic, genetic association; 7 reports
- DDHD2: rare single gene mutation, genetic association, functional; 8 reports
- USP9Y: rare single gene mutation, genetic association; 2 reports
- CSMD1: rare single gene mutation, genetic association, functional; 25 reports
- PCDHA10: rare single gene mutation, genetic association; 6 reports
- PCDH10: rare single gene mutation, functional; 12 reports
- MCM4: rare single gene mutation; 4 reports
- KHDRBS2: rare single gene mutation; 4 reports
- CEP41: rare single gene mutation, syndromic; 9 reports
- FGFR1: rare single gene mutation, genetic association; 5 reports
- NR2F1: rare single gene mutation, syndromic, genetic association, functional; 32 reports
- POLA2: rare single gene mutation; 7 reports
- DMWD: rare single gene mutation; 4 reports
- RNF25 (ring finger protein 25): rare single gene mutation; 4 reports
- NLGN4Y: rare single gene mutation, genetic association, functional; 6 reports
- PRKCA: rare single gene mutation, functional; 7 reports
- ETFB: rare single gene mutation; 6 reports
- AR: rare single gene mutation, genetic association, functional; 10 reports
- OXT: rare single gene mutation, genetic association; 5 reports
- PLN: rare single gene mutation; 5 reports
- EXOC3: rare single gene mutation; 3 reports
- DPP10 (dipeptidyl peptidase like 10): rare single gene mutation; 14 reports
- SLC35B1: genetic association; 1 reports
- AGTR2: rare single gene mutation; 6 reports
- PPFIA1: rare single gene mutation; 6 reports
- ASB14: rare single gene mutation; 5 reports
- SLCO1B3: rare single gene mutation; 7 reports
- BRD4: rare single gene mutation, syndromic, functional; 13 reports
- SLC35G1 (solute carrier family 35 member G1): rare single gene mutation; 4 reports
- CADM2: rare single gene mutation, genetic association; 7 reports
- PXDN: rare single gene mutation, syndromic; 10 reports
- CTNND2: rare single gene mutation, syndromic, functional; 19 reports
- GRID2: rare single gene mutation, syndromic, genetic association; 12 reports
- PCLO (piccolo presynaptic cytomatrix protein): rare single gene mutation, syndromic, genetic association, functional; 13 reports
- SERPINE1: rare single gene mutation, genetic association; 4 reports
- AP2M1: rare single gene mutation; 10 reports
- GRIK2: rare single gene mutation, genetic association; 24 reports
- KCNC1: rare single gene mutation, syndromic, functional; 12 reports
- TRPM1: rare single gene mutation; 7 reports
- RPS6KA3: rare single gene mutation, syndromic; 22 reports
- SLC12A5: rare single gene mutation, functional; 10 reports
- CACNA1I: rare single gene mutation, genetic association; 14 reports
- EXOC6B: rare single gene mutation; 5 reports
- USH2A: rare single gene mutation; 13 reports
- HERC1: rare single gene mutation, syndromic, functional; 14 reports
- RAD21L1: rare single gene mutation; 4 reports
- NTRK3: rare single gene mutation, syndromic, genetic association; 15 reports
- PITX1: rare single gene mutation, genetic association; 7 reports
- CCDC88C: rare single gene mutation; 11 reports
- TET2: rare single gene mutation, functional; 8 reports
- SRSF11: rare single gene mutation; 6 reports
- BICRA: rare single gene mutation, syndromic; 5 reports
- CNTNAP4: rare single gene mutation, functional; 16 reports
- NAV2: rare single gene mutation, syndromic; 14 reports
- KRR1: rare single gene mutation, genetic association; 3 reports
- APH1A: rare single gene mutation; 3 reports
- SYNJ1: rare single gene mutation; 3 reports
- KCNK7: rare single gene mutation; 3 reports
- STXBP5: rare single gene mutation; 8 reports
- CGNL1: rare single gene mutation; 8 reports
- ABCA13: rare single gene mutation, functional; 16 reports
- GRM7: rare single gene mutation, genetic association, functional; 19 reports

Gene set: Autism risk genes, SFARI score 2
